Disease: Shortening of all middle phalanges of the fingers
Species: Homo sapiens
Database: DisGeNET, all sources
UMLS: C1856912
Class: Finding

Score 0.1 to 0.3 (7):
COL2A1 FGFR1 FGFR2 HOXA13 GDF5 EIF2AK3 PHF6
